Gene set: PMC12754469-ab-25-0159-Supplementary-1.pdf-18-HLF_HLF
Species: Homo sapiens
Database: Harmonizome dataset Rummagene Transcription Factor Associations 2026
Study: PMC12754469
Set type: transcription factor
Association: gene-transcription factor associations from automated text-mining of biomedical literature
Measurement: association by text-mining

Genes (32):
- ABAT (4-aminobutyrate aminotransferase)
- ABCB8 (ATP binding cassette subfamily B member 8)
- ARAP1 (ArfGAP with RhoGAP domain, ankyrin repeat and PH domain 1)
- BCL2 (BCL2 apoptosis regulator)
- DDIT3 (DNA damage inducible transcript 3)
- DNAJC5G (DnaJ heat shock protein family (Hsp40) member C5 gamma)
- FAM20A (FAM20A golgi associated secretory pathway pseudokinase)
- FTSJ3 (FtsJ RNA 2'-O-methyltransferase 3)
- GALNTL6 (polypeptide N-acetylgalactosaminyltransferase like 6)
- KLF5 (KLF transcription factor 5)
- MEOX1 (mesenchyme homeobox 1)
- MTHFD2 (methylenetetrahydrofolate dehydrogenase (NADP+ dependent) 2, methenyltetrahydrofolate cyclohydrolase)
- NDUFAF8 (NADH:ubiquinone oxidoreductase complex assembly factor 8)
- NYX (nyctalopin)
- PARM1 (prostate androgen-regulated mucin-like protein 1)
- PLCD3 (phospholipase C delta 3)
- PLPP3 (phospholipid phosphatase 3)
- PLXNA1 (plexin A1)
- PSMA5 (proteasome 20S subunit alpha 5)
- PYCR3 (pyrroline-5-carboxylate reductase 3)
- RBFOX2 (RNA binding fox-1 homolog 2)
- RHBDL3 (rhomboid like 3)
- SLC25A4 (solute carrier family 25 member 4)
- SPATA18 (spermatogenesis associated 18)
- SSPN (sarcospan)
- ST6GALNAC6 (ST6 N-acetylgalactosaminide alpha-2,6-sialyltransferase 6)
- STK32C (serine/threonine kinase 32C)
- TENT5B (terminal nucleotidyltransferase 5B)
- TMEM11 (transmembrane protein 11)
- TNIK (TRAF2 and NCK interacting kinase)
- TOR3A (torsin family 3 member A)
- XRCC6 (X-ray repair cross complementing 6)
